Organism: Arabidopsis thaliana
Source: Plant Cistrome DAP-seq (O'Malley et al. 2016) (part 1 of 2)
Assay: DAP-seq on native, methylated leaf genomic DNA
Peaks: 21330
Target rule: peak summit from 1,000 bp upstream to 200 bp downstream of the gene start

Genes with a peak near their start (5979):
3BETAHSD/D1, 5PTase12, A/N-InvD, A7, AAC3, AACT1, AAE15, AAE17, AAO3, AAP3, AAP4, AAPT1, AARE, AATP1, ABAP1, ABC4, ABCA10, ABCA11, ABCA12, ABCA3, ABCA5, ABCA6, ABCA7, ABCA9, ABCB1,
ABCB12, ABCB13, ABCB17, ABCB3, ABCB4, ABCC10, ABCE3, ABCF2, ABCF3, ABCG14, ABCG15, ABCG16, ABCG17, ABCG18, ABCG27, ABCG28, ABCG3, ABCG35, ABCG37, ABCG41, ABCI1, ABCI12, ABCI15, ABCI16, ABCI20,
ABCI9, ABF3, ABI5, ABIL1, ABIL3, ABO6, ABR1, ABS2, ACA2, ACAT2, ACBP2, ACD1, ACD32.1, ACHT3, ACL, ACLA-1, ACLB-1, ACLB-2, ACOS5, ACP1, ACR8, ACS, ACS8, ACT11, ACT9,
ACX5, ACYB-2, ADF2, ADF4, ADF5, ADK, ADNT1, ADS4, AE7, AFO, AGC1.5, AGC2-1, AGL101, AGL105, AGL30, AGL50, AGL51, AGL52, AGL55, AGL6, AGL67, AGL78, AGL83, AGL86, AGL87,
AGL89, AGL94, AGL97, AGL99, AGO1, AGO2, AGO3, AGP14, AGP22, AGP6, AGP9, AHA10, AHP2, AHP3, AIG1, AIP3, AIRP1, AIRP2, AKR4C11, AKR4C8, AKRP, AL1, AL2, AL7, ALA2,
ALDH2B4, ALDH3F1, ALDH3H1, ALF4, ALG3, ALMT9, AMT1;3, AMT1;5, AMY1, ANAC087, ANNAT4, ANNAT8, ANX2, AO1, AOC1, AOX1B, AOX1C, AOX2, APC1, APC7, APD2, APD4, APG10, APG3, APG5,
APG8H, APK2A, APO3, APPR6, APRR8, APTX, APX3, APX5, APX6, APY1, AR192, ARA-2, ARA1, ARAB-1, ARABIDILLO-1, ARAC5, ARAC9, ARCK1, ARF10, ARF16, ARFA1D, ARFA1E, ARFD1A, ARFD1B, ARGOS,
ARI10, ARI11, ARI13, ARI14, ARI16, ARI9, ARK2, ARLA1D, ARO1, ARO3, ARO4, ARP, ARP2, ARPC3, ARPC4, ARR7, ASE3, ASG8, ASHH3, ASHR2, ASL1, ASML2, ASN3, ASP1, ASP4,
ASY3, AT-HSFA5, AT-HSFB2B, AT-IE, AT1G01150, AT1G01170, AT1G01180, AT1G01305, AT1G01320, AT1G01350, AT1G01390, AT1G01400, AT1G01453, AT1G01471, AT1G01630, AT1G01730, AT1G01880, AT1G01890, AT1G01980, AT1G02290, AT1G02300, AT1G02460, AT1G02540, AT1G02550, AT1G02570,
AT1G02575, AT1G02590, AT1G02660, AT1G02670, AT1G02965, AT1G03020, AT1G03022, AT1G03050, AT1G03070, AT1G03230, AT1G03260, AT1G03270, AT1G03290, AT1G03440, AT1G03510, AT1G03620, AT1G03640, AT1G03660, AT1G03670, AT1G03960, AT1G03982, AT1G03990, AT1G04140, AT1G04290, AT1G04295,
AT1G04340, AT1G04380, AT1G04390, AT1G04555, AT1G04645, AT1G04650, AT1G04800, AT1G04810, AT1G04910, AT1G04930, AT1G04945, AT1G04990, AT1G05070, AT1G05205, AT1G05210, AT1G05220, AT1G05240, AT1G05270, AT1G05370, AT1G05410, AT1G05510, AT1G05562, AT1G05615, AT1G05670, AT1G05675,
AT1G05700, AT1G05710, AT1G05720, AT1G05740, AT1G05925, AT1G05930, AT1G05990, AT1G06100, AT1G06148, AT1G06330, AT1G06440, AT1G06450, AT1G06550, AT1G06580, AT1G06645, AT1G06650, AT1G06700, AT1G06925, AT1G07070, AT1G07120, AT1G07190, AT1G07440, AT1G07450, AT1G07460, AT1G07500,
AT1G07615, AT1G07702, AT1G07840, AT1G07860, AT1G07870, AT1G07901, AT1G08040, AT1G08170, AT1G08230, AT1G08315, AT1G08760, AT1G08790, AT1G08910, AT1G09010, AT1G09060, AT1G09150, AT1G09170, AT1G09176, AT1G09250, AT1G09300, AT1G09400, AT1G09410, AT1G09575, AT1G09740, AT1G09750,
AT1G09820, AT1G09870, AT1G09880, AT1G09920, AT1G10040, AT1G10050, AT1G10095, AT1G10190, AT1G10220, AT1G10320, AT1G10330, AT1G10340, AT1G10530, AT1G10580, AT1G10610, AT1G10690, AT1G10770, AT1G10790, AT1G10810, AT1G10880, AT1G11090, AT1G11200, AT1G11240, AT1G11362, AT1G11630,
AT1G11640, AT1G11684, AT1G11850, AT1G11860, AT1G11905, AT1G11920, AT1G11960, AT1G11970, AT1G12020, AT1G12030, AT1G12050, AT1G12130, AT1G12211, AT1G12790, AT1G12850, AT1G12855, AT1G12870, AT1G12938, AT1G12960, AT1G12990, AT1G13030, AT1G13040, AT1G13050, AT1G13160, AT1G13195,
AT1G13200, AT1G13310, AT1G13340, AT1G13380, AT1G13410, AT1G13480, AT1G13485, AT1G13500, AT1G13570, AT1G13640, AT1G13670, AT1G13820, AT1G13920, AT1G13930, AT1G13970, AT1G13990, AT1G14060, AT1G14210, AT1G14220, AT1G14250, AT1G14260, AT1G14310, AT1G14688, AT1G14710, AT1G14940,
AT1G14950, AT1G14970, AT1G15385, AT1G15590, AT1G15680, AT1G15770, AT1G15790, AT1G15850, AT1G15860, AT1G15885, AT1G15970, AT1G16000, AT1G16100, AT1G16225, AT1G16260, AT1G16270, AT1G16290, AT1G16320, AT1G16489, AT1G16560, AT1G16570, AT1G16650, AT1G16680, AT1G16705, AT1G16770,
AT1G16800, AT1G16830, AT1G16858, AT1G16860, AT1G16905, AT1G16940, AT1G16950, AT1G17030, AT1G17160, AT1G17300, AT1G17360, AT1G17430, AT1G17500, AT1G17620, AT1G17910, AT1G18160, AT1G18210, AT1G18265, AT1G18360, AT1G18460, AT1G18470, AT1G18910, AT1G18960, AT1G19020, AT1G19040,
AT1G19110, AT1G19310, AT1G19320, AT1G19340, AT1G19370, AT1G19390, AT1G19410, AT1G19470, AT1G19485, AT1G19650, AT1G19690, AT1G19835, AT1G19900, AT1G19970, AT1G19980, AT1G19990, AT1G20015, AT1G20070, AT1G20100, AT1G20110, AT1G20120, AT1G20130, AT1G20132, AT1G20170, AT1G20180,
AT1G20210, AT1G20250, AT1G20410, AT1G20500, AT1G20530, AT1G20540, AT1G20550, AT1G20570, AT1G20590, AT1G20750, AT1G20760, AT1G20800, AT1G20823, AT1G20870, AT1G20875, AT1G20920, AT1G21200, AT1G21320, AT1G21323, AT1G21340, AT1G21395, AT1G21470, AT1G21480, AT1G21500, AT1G21520,
AT1G21528, AT1G21529, AT1G21580, AT1G21780, AT1G21925, AT1G22030, AT1G22065, AT1G22200, AT1G22270, AT1G22290, AT1G22430, AT1G22480, AT1G22570, AT1G22630, AT1G22651, AT1G22700, AT1G22850, AT1G22860, AT1G22900, AT1G22910, AT1G22960, AT1G23000, AT1G23030, AT1G23040, AT1G23050,
AT1G23052, AT1G23149, AT1G23150, AT1G23250, AT1G23270, AT1G23350, AT1G23450, AT1G23500, AT1G23510, AT1G23520, AT1G23530, AT1G23560, AT1G23570, AT1G23600, AT1G23690, AT1G23710, AT1G23780, AT1G23810, AT1G23830, AT1G23840, AT1G23880, AT1G24010, AT1G24200, AT1G24210, AT1G24220,
AT1G24230, AT1G24267, AT1G24420, AT1G24430, AT1G24575, AT1G24580, AT1G25320, AT1G25472, AT1G25480, AT1G25550, AT1G26270, AT1G26320, AT1G26390, AT1G26410, AT1G26430, AT1G26490, AT1G26500, AT1G26520, AT1G26550, AT1G26650, AT1G26680, AT1G26690, AT1G26720, AT1G26730, AT1G26790,
AT1G26795, AT1G26800, AT1G26970, AT1G27000, AT1G27050, AT1G27090, AT1G27100, AT1G27220, AT1G27260, AT1G27400, AT1G27461, AT1G27470, AT1G27480, AT1G27595, AT1G27690, AT1G27700, AT1G27850, AT1G27890, AT1G27900, AT1G27990, AT1G28000, AT1G28020, AT1G28040, AT1G28150, AT1G28260,
AT1G28610, AT1G28630, AT1G28680, AT1G28690, AT1G28695, AT1G28700, AT1G28760, AT1G29100, AT1G29200, AT1G29210, AT1G29220, AT1G29240, AT1G29250, AT1G29290, AT1G29310, AT1G29418, AT1G29465, AT1G29470, AT1G29520, AT1G29580, AT1G29640, AT1G29700, AT1G29710, AT1G29720, AT1G29740,
AT1G29785, AT1G29790, AT1G30020, AT1G30050, AT1G30130, AT1G30280, AT1G30350, AT1G30440, AT1G30475, AT1G30600, AT1G30630, AT1G30640, AT1G30670, AT1G30680, AT1G30750, AT1G30755, AT1G30757, AT1G30830, AT1G30910, AT1G31080, AT1G31130, AT1G31220, AT1G31240, AT1G31270, AT1G31319,
AT1G31390, AT1G31450, AT1G31460, AT1G31490, AT1G31520, AT1G31550, AT1G31670, AT1G31690, AT1G31710, AT1G31772, AT1G31870, AT1G31950, AT1G31960, AT1G32090, AT1G32140, AT1G32160, AT1G32172, AT1G32250, AT1G32430, AT1G32470, AT1G32570, AT1G32600, AT1G32740, AT1G32860, AT1G32880,
AT1G32910, AT1G32920, AT1G33050, AT1G33230, AT1G33290, AT1G33350, AT1G33360, AT1G33440, AT1G33490, AT1G33500, AT1G33530, AT1G33600, AT1G33670, AT1G33750, AT1G33820, AT1G33840, AT1G33925, AT1G34030, AT1G34050, AT1G34060, AT1G34070, AT1G34110, AT1G34220, AT1G34350, AT1G34392,
AT1G34420, AT1G34490, AT1G34570, AT1G34575, AT1G34580, AT1G35320, AT1G35330, AT1G35340, AT1G35350, AT1G35420, AT1G35430, AT1G36070, AT1G36320, AT1G36990, AT1G37000, AT1G37007, AT1G41820, AT1G41920, AT1G42120, AT1G42980, AT1G43010, AT1G43600, AT1G43610, AT1G43680, AT1G44080,
AT1G44125, AT1G44180, AT1G44830, AT1G44960, AT1G45238, AT1G45240, AT1G45248, AT1G45545, AT1G45688, AT1G46912, AT1G47280, AT1G47400, AT1G47495, AT1G47570, AT1G47578, AT1G47680, AT1G48230, AT1G48400, AT1G48510, AT1G48610, AT1G48780, AT1G48953, AT1G48970, AT1G49010, AT1G49110,
AT1G49210, AT1G49250, AT1G49260, AT1G49280, AT1G49350, AT1G49390, AT1G49560, AT1G49650, AT1G49730, AT1G49830, AT1G49832, AT1G49870, AT1G49900, AT1G49980, AT1G49990, AT1G50000, AT1G50070, AT1G50080, AT1G50100, AT1G50220, AT1G50570, AT1G50575, AT1G50630, AT1G50660, AT1G50670,
AT1G50680, AT1G50690, AT1G50790, AT1G50870, AT1G50890, AT1G50980, AT1G51035, AT1G51055, AT1G51120, AT1G51130, AT1G51340, AT1G51410, AT1G51430, AT1G51840, AT1G51860, AT1G51890, AT1G51900, AT1G52110, AT1G52170, AT1G52220, AT1G52315, AT1G52320, AT1G52325, AT1G52330, AT1G52342,
AT1G52343, AT1G52347, AT1G52390, AT1G52415, AT1G52430, AT1G52450, AT1G52490, AT1G52615, AT1G52618, AT1G52660, AT1G52780, AT1G52790, AT1G52820, AT1G52855, AT1G52860, AT1G52870, AT1G52910, AT1G52930, AT1G53060, AT1G53200, AT1G53233, AT1G53282, AT1G53366, AT1G53440, AT1G53550,
AT1G53640, AT1G53660, AT1G53705, AT1G53785, AT1G53790, AT1G53801, AT1G53815, AT1G53820, AT1G53980, AT1G54070, AT1G54220, AT1G54230, AT1G54550, AT1G54720, AT1G54770, AT1G55040, AT1G55070, AT1G55090, AT1G55160, AT1G55210, AT1G55220, AT1G55240, AT1G55290, AT1G55450, AT1G55460,
AT1G55615, AT1G55625, AT1G55660, AT1G55675, AT1G55690, AT1G55760, AT1G55800, AT1G55830, AT1G56045, AT1G56060, AT1G56085, AT1G56100, AT1G56140, AT1G56145, AT1G56150, AT1G56270, AT1G56380, AT1G56400, AT1G56540, AT1G56620, AT1G56670, AT1G57550, AT1G57565, AT1G57600, AT1G57610,
AT1G57690, AT1G57720, AT1G57730, AT1G57760, AT1G57770, AT1G58007, AT1G58037, AT1G58120, AT1G58122, AT1G58245, AT1G58420, AT1G59630, AT1G59660, AT1G59850, AT1G59860, AT1G60095, AT1G60240, AT1G60300, AT1G60340, AT1G60380, AT1G60460, AT1G60570, AT1G60640, AT1G60680, AT1G60700,
AT1G60750, AT1G60900, AT1G61095, AT1G61260, AT1G61350, AT1G61360, AT1G61390, AT1G61420, AT1G61440, AT1G61450, AT1G61470, AT1G61480, AT1G61540, AT1G61590, AT1G61610, AT1G61640, AT1G61700, AT1G61795, AT1G61880, AT1G62130, AT1G62170, AT1G62181, AT1G62220, AT1G62250, AT1G62320,
AT1G62510, AT1G62520, AT1G62680, AT1G62690, AT1G62780, AT1G62790, AT1G62820, AT1G62870, AT1G62935, AT1G62981, AT1G63010, AT1G63100, AT1G63140, AT1G63190, AT1G63300, AT1G63340, AT1G63410, AT1G63510, AT1G63520, AT1G63522, AT1G63530, AT1G63535, AT1G63540, AT1G63550, AT1G63570,
AT1G63790, AT1G63810, AT1G63855, AT1G63870, AT1G63980, AT1G64010, AT1G64020, AT1G64065, AT1G64107, AT1G64210, AT1G64255, AT1G64330, AT1G64360, AT1G64385, AT1G64563, AT1G64600, AT1G64620, AT1G64680, AT1G64800, AT1G64850, AT1G64890, AT1G65070, AT1G65080, AT1G65110, AT1G65120,
AT1G65130, AT1G65140, AT1G65150, AT1G65160, AT1G65170, AT1G65200, AT1G65230, AT1G65342, AT1G65352, AT1G65484, AT1G65490, AT1G65550, AT1G65560, AT1G65570, AT1G65780, AT1G65830, AT1G66110, AT1G66130, AT1G66180, AT1G66190, AT1G66210, AT1G66420, AT1G66430, AT1G66510, AT1G66660,
AT1G66780, AT1G66810, AT1G66820, AT1G66850, AT1G66855, AT1G66860, AT1G66890, AT1G66920, AT1G66930, AT1G66940, AT1G67000, AT1G67020, AT1G67050, AT1G67190, AT1G67210, AT1G67238, AT1G67300, AT1G67410, AT1G67460, AT1G67520, AT1G67530, AT1G67620, AT1G67680, AT1G67690, AT1G67700,
AT1G67820, AT1G67855, AT1G67856, AT1G67920, AT1G68200, AT1G68240, AT1G68470, AT1G68500, AT1G68526, AT1G68568, AT1G68730, AT1G68810, AT1G68820, AT1G68850, AT1G68940, AT1G68950, AT1G68970, AT1G68980, AT1G69030, AT1G69070, AT1G69090, AT1G69290, AT1G69300, AT1G69420, AT1G69460,
AT1G69470, AT1G69480, AT1G69485, AT1G69550, AT1G69570, AT1G69572, AT1G69630, AT1G69680, AT1G69890, AT1G69990, AT1G70030, AT1G70250, AT1G70340, AT1G70350, AT1G70360, AT1G70400, AT1G70420, AT1G70430, AT1G70550, AT1G70630, AT1G70650, AT1G70780, AT1G70782, AT1G70870, AT1G70949,
AT1G70960, AT1G70970, AT1G71070, AT1G71140, AT1G71300, AT1G71410, AT1G71490, AT1G71680, AT1G71695, AT1G71780, AT1G71940, AT1G72010, AT1G72100, AT1G72125, AT1G72140, AT1G72290, AT1G72420, AT1G72460, AT1G72500, AT1G72620, AT1G72760, AT1G72790, AT1G72800, AT1G72900, AT1G72960,
AT1G73020, AT1G73040, AT1G73240, AT1G73320, AT1G73340, AT1G73400, AT1G73600, AT1G73655, AT1G73660, AT1G73710, AT1G73750, AT1G73850, AT1G73875, AT1G73950, AT1G73970, AT1G73980, AT1G74060, AT1G74140, AT1G74330, AT1G74360, AT1G74410, AT1G74448, AT1G74450, AT1G74490, AT1G74545,
AT1G74640, AT1G74680, AT1G74770, AT1G74780, AT1G74820, AT1G74830, AT1G74870, AT1G74875, AT1G74910, AT1G75060, AT1G75070, AT1G75090, AT1G75170, AT1G75200, AT1G75210, AT1G75260, AT1G75290, AT1G75340, AT1G75420, AT1G75550, AT1G75600, AT1G75720, AT1G75860, AT1G75870, AT1G75960,
AT1G76140, AT1G76200, AT1G76280, AT1G76360, AT1G76460, AT1G76550, AT1G76600, AT1G76630, AT1G76670, AT1G76705, AT1G76770, AT1G76830, AT1G76892, AT1G77122, AT1G77150, AT1G77370, AT1G77480, AT1G77570, AT1G77650, AT1G77730, AT1G77750, AT1G77770, AT1G77790, AT1G77830, AT1G77890,
AT1G77930, AT1G77932, AT1G77940, AT1G77992, AT1G78010, AT1G78040, AT1G78110, AT1G78140, AT1G78150, AT1G78190, AT1G78210, AT1G78280, AT1G78520, AT1G78550, AT1G78620, AT1G78720, AT1G78750, AT1G78790, AT1G78820, AT1G78830, AT1G78840, AT1G78860, AT1G78880, AT1G78882, AT1G78890,
AT1G78940, AT1G78990, AT1G79030, AT1G79075, AT1G79080, AT1G79150, AT1G79190, AT1G79390, AT1G79620, AT1G79630, AT1G79640, AT1G79950, AT1G80140, AT1G80150, AT1G80180, AT1G80220, AT1G80245, AT1G80290, AT1G80320, AT1G80380, AT1G80530, AT1G80620, AT1G80810, AT1G80940, AT1G80980,
AT1G80990, AT2G01010, AT2G01023, AT2G01160, AT2G01554, AT2G01610, AT2G01680, AT2G01755, AT2G01800, AT2G01870, AT2G01920, AT2G01970, AT2G02370, AT2G02400, AT2G02410, AT2G02660, AT2G02690, AT2G02720, AT2G02890, AT2G02900, AT2G02970, AT2G03240, AT2G03380, AT2G03420, AT2G03460,
AT2G03490, AT2G03565, AT2G03570, AT2G03580, AT2G03610, AT2G03660, AT2G04039, AT2G04378, AT2G04380, AT2G04390, AT2G04410, AT2G04440, AT2G04495, AT2G04680, AT2G04845, AT2G04850, AT2G04865, AT2G04900, AT2G04920, AT2G05060, AT2G05185, AT2G05320, AT2G05330, AT2G05350, AT2G05360,
AT2G05370, AT2G05400, AT2G05580, AT2G05812, AT2G06420, AT2G06908, AT2G07000, AT2G07020, AT2G07213, AT2G07440, AT2G07795, AT2G10260, AT2G10340, AT2G10450, AT2G10560, AT2G11778, AT2G12170, AT2G12475, AT2G12646, AT2G12880, AT2G13950, AT2G14110, AT2G14500, AT2G14635, AT2G15128,
AT2G15130, AT2G15300, AT2G15325, AT2G15500, AT2G15640, AT2G15670, AT2G15730, AT2G15740, AT2G15780, AT2G16019, AT2G16020, AT2G16190, AT2G16210, AT2G16220, AT2G16230, AT2G16240, AT2G16245, AT2G16300, AT2G16405, AT2G16450, AT2G16870, AT2G16880, AT2G16881, AT2G17010, AT2G17020,
AT2G17070, AT2G17305, AT2G17360, AT2G17442, AT2G17500, AT2G17670, AT2G17695, AT2G17710, AT2G17723, AT2G17740, AT2G17845, AT2G18180, AT2G18190, AT2G18193, AT2G18220, AT2G18330, AT2G18340, AT2G18360, AT2G18370, AT2G18480, AT2G18600, AT2G18670, AT2G18720, AT2G18721, AT2G18780,
AT2G18860, AT2G18900, AT2G18917, AT2G18920, AT2G18930, AT2G19120, AT2G19230, AT2G19280, AT2G19290, AT2G19310, AT2G19410, AT2G19582, AT2G19630, AT2G19660, AT2G19750, AT2G19910, AT2G19920, AT2G20320, AT2G20360, AT2G20440, AT2G20463, AT2G20515, AT2G20625, AT2G20710, AT2G20720,
AT2G20760, AT2G20805, AT2G20921, AT2G20970, AT2G21045, AT2G21080, AT2G21220, AT2G21290, AT2G21300, AT2G21360, AT2G21380, AT2G21390, AT2G21430, AT2G21440, AT2G21480, AT2G21510, AT2G21530, AT2G21550, AT2G21630, AT2G21640, AT2G21725, AT2G21760, AT2G21780, AT2G21820, AT2G21830,
AT2G21980, AT2G22345, AT2G22360, AT2G22420, AT2G22520, AT2G22530, AT2G22650, AT2G22660, AT2G22795, AT2G22820, AT2G22821, AT2G22900, AT2G22942, AT2G23020, AT2G23060, AT2G23270, AT2G23400, AT2G23680, AT2G23690, AT2G23830, AT2G23834, AT2G23945, AT2G24040, AT2G24240, AT2G24255,
AT2G24310, AT2G24320, AT2G24330, AT2G24360, AT2G24400, AT2G24410, AT2G24420, AT2G24550, AT2G24620, AT2G24680, AT2G25010, AT2G25050, AT2G25052, AT2G25300, AT2G25305, AT2G25330, AT2G25370, AT2G25482, AT2G25500, AT2G25510, AT2G25520, AT2G25530, AT2G25565, AT2G25780, AT2G25830,
AT2G25970, AT2G26240, AT2G26440, AT2G26470, AT2G26490, AT2G26520, AT2G26610, AT2G26800, AT2G26850, AT2G26940, AT2G27060, AT2G27130, AT2G27402, AT2G27430, AT2G27505, AT2G27630, AT2G27720, AT2G27730, AT2G27740, AT2G27790, AT2G27950, AT2G28050, AT2G28105, AT2G28270, AT2G28315,
AT2G28410, AT2G28510, AT2G28590, AT2G28605, AT2G28710, AT2G28720, AT2G28770, AT2G28810, AT2G28870, AT2G28920, AT2G28960, AT2G28970, AT2G29020, AT2G29030, AT2G29040, AT2G29220, AT2G29263, AT2G29290, AT2G29300, AT2G29320, AT2G29430, AT2G29452, AT2G29500, AT2G29510, AT2G29520,
AT2G29600, AT2G29670, AT2G29780, AT2G29790, AT2G29800, AT2G29810, AT2G29820, AT2G29870, AT2G29930, AT2G29995, AT2G30000, AT2G30115, AT2G30180, AT2G30220, AT2G30270, AT2G30380, AT2G30450, AT2G30505, AT2G30540, AT2G30550, AT2G30670, AT2G30720, AT2G30840, AT2G30850, AT2G30930,
AT2G30942, AT2G30960, AT2G30985, AT2G31018, AT2G31110, AT2G31335, AT2G31390, AT2G31440, AT2G31550, AT2G31560, AT2G31710, AT2G31725, AT2G31862, AT2G31920, AT2G31930, AT2G32030, AT2G32050, AT2G32070, AT2G32130, AT2G32220, AT2G32295, AT2G32320, AT2G32380, AT2G32470, AT2G32520,
AT2G32600, AT2G32650, AT2G32820, AT2G32850, AT2G32880, AT2G33000, AT2G33090, AT2G33180, AT2G33190, AT2G33200, AT2G33205, AT2G33280, AT2G33300, AT2G33320, AT2G33430, AT2G33650, AT2G33690, AT2G33710, AT2G33780, AT2G33796, AT2G33855, AT2G34010, AT2G34030, AT2G34040, AT2G34170,
AT2G34185, AT2G34224, AT2G34230, AT2G34270, AT2G34290, AT2G34330, AT2G34355, AT2G34357, AT2G34360, AT2G34380, AT2G34530, AT2G34540, AT2G34580, AT2G34610, AT2G34670, AT2G34820, AT2G34890, AT2G34970, AT2G35070, AT2G35080, AT2G35090, AT2G35120, AT2G35410, AT2G35420, AT2G35430,
AT2G35470, AT2G35480, AT2G35605, AT2G35900, AT2G35945, AT2G36110, AT2G36130, AT2G36200, AT2G36220, AT2G36261, AT2G36300, AT2G36350, AT2G36355, AT2G36430, AT2G36600, AT2G36630, AT2G36632, AT2G36780, AT2G36930, AT2G36950, AT2G36970, AT2G37030, AT2G37110, AT2G37150, AT2G37160,
AT2G37195, AT2G37240, AT2G37310, AT2G37320, AT2G37440, AT2G37470, AT2G37500, AT2G37540, AT2G37600, AT2G37660, AT2G37780, AT2G37890, AT2G38100, AT2G38250, AT2G38350, AT2G38380, AT2G38390, AT2G38570, AT2G38580, AT2G38640, AT2G38646, AT2G38660, AT2G38690, AT2G38710, AT2G38790,
AT2G38823, AT2G38900, AT2G39040, AT2G39260, AT2G39270, AT2G39590, AT2G39610, AT2G39650, AT2G39725, AT2G39750, AT2G39851, AT2G39855, AT2G39870, AT2G39920, AT2G40050, AT2G40081, AT2G40130, AT2G40200, AT2G40205, AT2G40250, AT2G40260, AT2G40450, AT2G40590, AT2G40765, AT2G40860,
AT2G40910, AT2G40990, AT2G41040, AT2G41082, AT2G41090, AT2G41150, AT2G41170, AT2G41178, AT2G41231, AT2G41330, AT2G41360, AT2G41451, AT2G41473, AT2G41600, AT2G41610, AT2G41620, AT2G41820, AT2G42180, AT2G42190, AT2G42247, AT2G42370, AT2G42388, AT2G42450, AT2G42470, AT2G42480,
AT2G42485, AT2G42650, AT2G42670, AT2G42710, AT2G42750, AT2G42910, AT2G42920, AT2G42930, AT2G42955, AT2G42980, AT2G43030, AT2G43120, AT2G43180, AT2G43230, AT2G43320, AT2G43340, AT2G43500, AT2G43700, AT2G43860, AT2G43890, AT2G43930, AT2G43960, AT2G44000, AT2G44020, AT2G44030,
AT2G44070, AT2G44120, AT2G44130, AT2G44140, AT2G44198, AT2G44255, AT2G44260, AT2G44360, AT2G44370, AT2G44390, AT2G44400, AT2G44500, AT2G44580, AT2G44730, AT2G44735, AT2G44760, AT2G44770, AT2G44925, AT2G44930, AT2G44940, AT2G45010, AT2G45020, AT2G45040, AT2G45100, AT2G45460,
AT2G45520, AT2G45530, AT2G45590, AT2G45620, AT2G45685, AT2G45920, AT2G45990, AT2G46120, AT2G46140, AT2G46170, AT2G46190, AT2G46308, AT2G46375, AT2G46490, AT2G46560, AT2G46567, AT2G46735, AT2G46787, AT2G46940, AT2G46995, AT2G47390, AT2G47560, AT2G47570, AT2G47680, AT2G47690,
AT2G47710, AT2G47720, AT2G47790, AT2G47880, AT2G47890, AT2G48075, AT2G48080, AT2G48121, AT2G48130, AT3G01030, AT3G01060, AT3G01085, AT3G01190, AT3G01202, AT3G01250, AT3G01313, AT3G01316, AT3G01324, AT3G01360, AT3G01430, AT3G01450, AT3G01472, AT3G01513, AT3G01560, AT3G01570,
AT3G01572, AT3G01580, AT3G01760, AT3G01800, AT3G01860, AT3G01920, AT3G01961, AT3G02100, AT3G02125, AT3G02280, AT3G02290, AT3G02315, AT3G02320, AT3G02390, AT3G02400, AT3G02420, AT3G02430, AT3G02468, AT3G02590, AT3G02630, AT3G02650, AT3G02670, AT3G02690, AT3G02750, AT3G02790,
AT3G02810, AT3G02820, AT3G02900, AT3G02930, AT3G03040, AT3G03070, AT3G03230, AT3G03240, AT3G03270, AT3G03405, AT3G03460, AT3G03500, AT3G03510, AT3G03610, AT3G03847, AT3G03852, AT3G03890, AT3G03940, AT3G04050, AT3G04130, AT3G04150, AT3G04200, AT3G04220, AT3G04250, AT3G04270,
AT3G04310, AT3G04320, AT3G04470, AT3G04560, AT3G04590, AT3G04600, AT3G04660, AT3G04855, AT3G05060, AT3G05070, AT3G05130, AT3G05150, AT3G05160, AT3G05170, AT3G05220, AT3G05260, AT3G05280, AT3G05327, AT3G05350, AT3G05390, AT3G05440, AT3G05450, AT3G05460, AT3G05470, AT3G05602,
AT3G05725, AT3G05746, AT3G05835, AT3G05858, AT3G05905, AT3G05910, AT3G05935, AT3G05937, AT3G05950, AT3G05990, AT3G06000, AT3G06090, AT3G06220, AT3G06240, AT3G06270, AT3G06280, AT3G06330, AT3G06460, AT3G06545, AT3G06570, AT3G06630, AT3G06640, AT3G06750, AT3G06920, AT3G07025,
AT3G07070, AT3G07115, AT3G07190, AT3G07195, AT3G07273, AT3G07310, AT3G07530, AT3G07540, AT3G07570, AT3G07810, AT3G07890, AT3G07900, AT3G08000, AT3G08530, AT3G08570, AT3G08670, AT3G08680, AT3G08740, AT3G08890, AT3G08943, AT3G08947, AT3G09000, AT3G09010, AT3G09020, AT3G09032,
AT3G09035, AT3G09040, AT3G09120, AT3G09130, AT3G09160, AT3G09320, AT3G09340, AT3G09405, AT3G09510, AT3G09540, AT3G09550, AT3G09570, AT3G09800, AT3G09870, AT3G09950, AT3G09960, AT3G09980, AT3G10060, AT3G10320, AT3G10350, AT3G10460, AT3G10526, AT3G10540, AT3G10580, AT3G10585,
AT3G10590, AT3G10680, AT3G10750, AT3G10815, AT3G10820, AT3G10980, AT3G10986, AT3G11100, AT3G11250, AT3G11285, AT3G11350, AT3G11380, AT3G11385, AT3G11395, AT3G11405, AT3G11415, AT3G11510, AT3G11560, AT3G11580, AT3G11590, AT3G11600, AT3G11740, AT3G11760, AT3G11770, AT3G12100,
AT3G12150, AT3G12190, AT3G12410, AT3G12420, AT3G12430, AT3G12470, AT3G12510, AT3G12540, AT3G12545, AT3G12775, AT3G12850, AT3G12860, AT3G12870, AT3G12880, AT3G12950, AT3G12955, AT3G13000, AT3G13020, AT3G13030, AT3G13210, AT3G13335, AT3G13432, AT3G13500, AT3G13600, AT3G13660,
AT3G13680, AT3G13740, AT3G13760, AT3G13800, AT3G13857, AT3G13882, AT3G13898, AT3G13900, AT3G14060, AT3G14170, AT3G14200, AT3G14220, AT3G14395, AT3G14470, AT3G14560, AT3G14595, AT3G14710, AT3G14855, AT3G14970, AT3G15040, AT3G15055, AT3G15180, AT3G15220, AT3G15240, AT3G15280,
AT3G15350, AT3G15420, AT3G15430, AT3G15480, AT3G15520, AT3G15534, AT3G15585, AT3G15590, AT3G15680, AT3G15700, AT3G15770, AT3G15860, AT3G15920, AT3G15960, AT3G15980, AT3G16175, AT3G16350, AT3G16510, AT3G16600, AT3G16680, AT3G16750, AT3G16760, AT3G16780, AT3G16851, AT3G16880,
AT3G16930, AT3G16940, AT3G17155, AT3G17265, AT3G17365, AT3G17370, AT3G17380, AT3G17530, AT3G17620, AT3G17626, AT3G17680, AT3G17770, AT3G17780, AT3G17800, AT3G17900, AT3G17920, AT3G18120, AT3G18170, AT3G18180, AT3G18215, AT3G18250, AT3G18530, AT3G18670, AT3G18680, AT3G18700,
AT3G18840, AT3G18950, AT3G19000, AT3G19230, AT3G19235, AT3G19240, AT3G19320, AT3G19330, AT3G19370, AT3G19390, AT3G19430, AT3G19480, AT3G19508, AT3G19530, AT3G19615, AT3G19620, AT3G19630, AT3G19790, AT3G19940, AT3G20160, AT3G20200, AT3G20220, AT3G20280, AT3G20430, AT3G20460,
AT3G20590, AT3G20690, AT3G20710, AT3G20720, AT3G20760, AT3G20790, AT3G20820, AT3G20850, AT3G21130, AT3G21310, AT3G21338, AT3G21400, AT3G21570, AT3G21600, AT3G21610, AT3G21650, AT3G21660, AT3G21670, AT3G21755, AT3G21781, AT3G21790, AT3G22030, AT3G22060, AT3G22072, AT3G22104,
AT3G22121, AT3G22180, AT3G22440, AT3G22470, AT3G22510, AT3G22570, AT3G22600, AT3G22620, AT3G22690, AT3G22720, AT3G22723, AT3G22770, AT3G22800, AT3G22850, AT3G23170, AT3G23245, AT3G23255, AT3G23270, AT3G23325, AT3G23330, AT3G23350, AT3G23360, AT3G23420, AT3G23570, AT3G23660,
AT3G23690, AT3G23760, AT3G23770, AT3G23930, AT3G23955, AT3G23960, AT3G24030, AT3G24060, AT3G24065, AT3G24068, AT3G24070, AT3G24210, AT3G24255, AT3G24260, AT3G24450, AT3G24542, AT3G24710, AT3G24750, AT3G24780, AT3G24840, AT3G24850, AT3G24860, AT3G25014, AT3G25200, AT3G25240,
AT3G25270, AT3G25490, AT3G25545, AT3G25550, AT3G25570, AT3G25572, AT3G25573, AT3G25577, AT3G25580, AT3G25590, AT3G25597, AT3G25640, AT3G26010, AT3G26050, AT3G26080, AT3G26130, AT3G26140, AT3G26430, AT3G26490, AT3G26580, AT3G26610, AT3G26720, AT3G26880, AT3G26910, AT3G27027,
AT3G27050, AT3G27090, AT3G27110, AT3G27150, AT3G27210, AT3G27230, AT3G27331, AT3G27390, AT3G27630, AT3G27640, AT3G27680, AT3G27770, AT3G27860, AT3G27865, AT3G27880, AT3G27900, AT3G27968, AT3G27970, AT3G28170, AT3G28270, AT3G28420, AT3G28510, AT3G28540, AT3G28550, AT3G28570,
AT3G28580, AT3G28610, AT3G28695, AT3G28830, AT3G28900, AT3G28918, AT3G29230, AT3G29255, AT3G29300, AT3G29310, AT3G29340, AT3G29431, AT3G29720, AT3G29830, AT3G29970, AT3G30580, AT3G30705, AT3G32047, AT3G41762, AT3G41768, AT3G42150, AT3G42180, AT3G42390, AT3G42723, AT3G43250,
AT3G43402, AT3G43430, AT3G43431, AT3G43490, AT3G43500, AT3G43623, AT3G43750, AT3G43829, AT3G43910, AT3G43930, AT3G43970, AT3G44006, AT3G44150, AT3G44220, AT3G44230, AT3G44240, AT3G44400, AT3G44510, AT3G44590, AT3G44620, AT3G44755, AT3G44760, AT3G44765, AT3G44780, AT3G44810,
AT3G45040, AT3G45210, AT3G45220, AT3G45230, AT3G45330, AT3G45390, AT3G45400, AT3G45430, AT3G45460, AT3G45480, AT3G45500, AT3G45510, AT3G45540, AT3G45620, AT3G45670, AT3G45680, AT3G45730, AT3G45740, AT3G45760, AT3G45820, AT3G45830, AT3G45851, AT3G45880, AT3G45935, AT3G45940,
AT3G45950, AT3G45955, AT3G45965, AT3G46050, AT3G46070, AT3G46080, AT3G46210, AT3G46220, AT3G46260, AT3G46360, AT3G46500, AT3G46610, AT3G46668, AT3G46720, AT3G46750, AT3G46760, AT3G46800, AT3G46870, AT3G46890, AT3G46901, AT3G46920, AT3G46930, AT3G46950, AT3G47000, AT3G47010,
AT3G47040, AT3G47180, AT3G47400, AT3G47540, AT3G47590, AT3G47610, AT3G47660, AT3G48020, AT3G48070, AT3G48120, AT3G48210, AT3G48220, AT3G48237, AT3G48240, AT3G48275, AT3G48298, AT3G48344, AT3G48346, AT3G48390, AT3G48425, AT3G48450, AT3G48790, AT3G48840, AT3G48880, AT3G48940,
AT3G48960, AT3G49051, AT3G49055, AT3G49150, AT3G49190, AT3G49210, AT3G49230, AT3G49300, AT3G49305, AT3G49310, AT3G49320, AT3G49330, AT3G49400, AT3G49440, AT3G49540, AT3G49650, AT3G49668, AT3G49730, AT3G49744, AT3G49796, AT3G49840, AT3G49925, AT3G49970, AT3G50030, AT3G50040,
AT3G50290, AT3G50300, AT3G50400, AT3G50430, AT3G50651, AT3G50674, AT3G50695, AT3G50710, AT3G50751, AT3G50835, AT3G50845, AT3G50860, AT3G50910, AT3G50990, AT3G51140, AT3G51220, AT3G51250, AT3G51265, AT3G51270, AT3G51320, AT3G51325, AT3G51360, AT3G51410, AT3G51580, AT3G51632,
AT3G51670, AT3G51760, AT3G51890, AT3G52110, AT3G52120, AT3G52155, AT3G52240, AT3G52345, AT3G52350, AT3G52460, AT3G52605, AT3G52620, AT3G52690, AT3G52700, AT3G52830, AT3G52870, AT3G52941, AT3G52950, AT3G53010, AT3G53040, AT3G53065, AT3G53080, AT3G53170, AT3G53320, AT3G53365,
AT3G53400, AT3G53402, AT3G53440, AT3G53490, AT3G53550, AT3G53600, AT3G53650, AT3G53668, AT3G53670, AT3G53810, AT3G53870, AT3G53965, AT3G53980, AT3G54000, AT3G54060, AT3G54120, AT3G54130, AT3G54440, AT3G54450, AT3G54460, AT3G54760, AT3G54780, AT3G54804, AT3G54880, AT3G55050,
AT3G55140, AT3G55190, AT3G55640, AT3G55700, AT3G55710, AT3G55760, AT3G55810, AT3G55890, AT3G55920, AT3G55930, AT3G55940, AT3G56050, AT3G56060, AT3G56180, AT3G56230, AT3G56260, AT3G56270, AT3G56310, AT3G56350, AT3G56360, AT3G56480, AT3G56510, AT3G56580, AT3G56720, AT3G56760,
AT3G56810, AT3G56840, AT3G56891, AT3G56900, AT3G57000, AT3G57020, AT3G57072, AT3G57250, AT3G57310, AT3G57320, AT3G57340, AT3G57370, AT3G57380, AT3G57420, AT3G57450, AT3G57460, AT3G57540, AT3G57570, AT3G57640, AT3G57680, AT3G57790, AT3G57800, AT3G57850, AT3G57930, AT3G57940,
AT3G57950, AT3G57958, AT3G57960, AT3G57970, AT3G58020, AT3G58210, AT3G58220, AT3G58250, AT3G58270, AT3G58280, AT3G58340, AT3G58400, AT3G58410, AT3G58420, AT3G58440, AT3G58580, AT3G58610, AT3G58660, AT3G58760, AT3G58820, AT3G58877, AT3G58880, AT3G58890, AT3G59110, AT3G59170,
AT3G59210, AT3G59240, AT3G59250, AT3G59260, AT3G59270, AT3G59510, AT3G59630, AT3G59640, AT3G59730, AT3G59765, AT3G59840, AT3G59910, AT3G60050, AT3G60070, AT3G60075, AT3G60080, AT3G60090, AT3G60110, AT3G60328, AT3G60340, AT3G60410, AT3G60420, AT3G60470, AT3G60520, AT3G60560,
AT3G60580, AT3G60647, AT3G60760, AT3G60800, AT3G60805, AT3G60810, AT3G61035, AT3G61290, AT3G61300, AT3G61310, AT3G61320, AT3G61340, AT3G61540, AT3G61610, AT3G61678, AT3G61680, AT3G61720, AT3G61750, AT3G61755, AT3G61947, AT3G61960, AT3G62097, AT3G62120, AT3G62200, AT3G62220,
AT3G62280, AT3G62285, AT3G62310, AT3G62422, AT3G62590, AT3G62620, AT3G62630, AT3G62850, AT3G63040, AT3G63220, AT3G63230, AT3G63290, AT3G63320, AT3G63360, AT3G66652, AT4G00040, AT4G00232, AT4G00234, AT4G00280, AT4G00315, AT4G00467, AT4G00525, AT4G00560, AT4G00610, AT4G00700,
AT4G00752, AT4G00780, AT4G00872, AT4G00893, AT4G01180, AT4G01230, AT4G01260, AT4G01270, AT4G01280, AT4G01335, AT4G01380, AT4G01533, AT4G01535, AT4G01610, AT4G01700, AT4G01703, AT4G01735, AT4G01740, AT4G01760, AT4G01860, AT4G01865, AT4G02040, AT4G02100, AT4G02110, AT4G02140,
AT4G02170, AT4G02190, AT4G02230, AT4G02310, AT4G02320, AT4G02325, AT4G02425, AT4G02620, AT4G02655, AT4G02760, AT4G02850, AT4G02880, AT4G03010, AT4G03030, AT4G03120, AT4G03200, AT4G03220, AT4G03285, AT4G03290, AT4G03292, AT4G03340, AT4G03360, AT4G03370, AT4G03420, AT4G03435,
AT4G03450, AT4G03590, AT4G03600, AT4G03610, AT4G03630, AT4G03635, AT4G03965, AT4G04090, AT4G04404, AT4G04614, AT4G04680, AT4G04690, AT4G04790, AT4G04880, AT4G04960, AT4G04980, AT4G05220, AT4G05240, AT4G05250, AT4G05260, AT4G05265, AT4G05270, AT4G05380, AT4G05470, AT4G05490

Regulon: NAC010 binding targets
Family: NAC
Product: NAC domain containing protein 10
GEO sample: GSM1925600
